Organism: Homo sapiens
Source: DSigDB
Evidence: text mining of abstracts

Genes named with it (1):
- ALKBH1 (alkB homolog 1, histone H2A dioxygenase): PMID 20527960, 23061982, 25007099, 22271269, 24563530, 21310883

Compound: 2(s)-amino-6-boronohexanoic acid
